PMC5684139-41467 2017 1747 MOESM11 ESM.xlsx-AFib Heatmap DOWN-Gene Names
Homo sapiens, Enrichr library Rummagene signatures

Study: PMC5684139
Set type: gene sets mined from supplementary tables of open-access papers
Resource: https://rummagene.com/

Labelled down (420):
HADHB, COQ7, LUM, SCARB2, CRYAB, SLC25A11, HEATR3, MYZAP, COPS8, MYH14, SGCA, AAMDC, ACADVL, COL3A1, NDUFV1, NDUFB4, S100A1, NAPRT, ACAA2, ACTC1, CAPZA2, CCDC9B, ABCB7, POFUT1, FXN,
MFAP4, TRAP1, PEX5, LMNB2, PRELP, RBPMS, HBD, SLC25A24, CCDC43, SGCD, PRXL2B, WARS2, CD36, RAB5B, STK24, NDUFS1, LGALS1, UAP1, MT-ND4, TNXB, HNRNPA3, DPP7, PCMTD1, LRRC17, COQ9,
ACTBL2, COMMD10, LZIC, PDHB, EEF1A2, TIMM44, DCN, SDF2, ACADM, PDLIM5, PGAM2, ACTN2, FABP1, S100A4, COX5B, CHDH, RGS6, MSRB2, HADH, KPNA1, ANP32A, NASP, HBA1, TRIM21, PPP1R13L,
ACAD9, HBA2, NDUFB10, C1QBP, PDHA1, SPARCL1, MELTF, PRKAR1A, MT-CO2, COL1A2, CALCOCO1, PHPT1, ALDH4A1, ALKBH7, SLC44A2, HRC, MYL9, COQ6, LMO7, HSPB7, F12, UPF2, MYOM2, ACTA2, OGDH,
ALDOB, TNXA, ATP5PF, FBLN5, IGLL1, MTUS2, PPP1R14A, RAB12, TXN2, NDUFV2, ALDH2, AQP1, NDUFAB1, MB, GCOM1, AK2, DHRS4, SOD3, DYNLT3, IDH3G, LAMC1, DBT, ATP5F1C, SDHA, SCCPDH,
ABCA8, TUFM, NDUFA8, CNN1, MYBPHL, COX6B1, ISLR, DKC1, CTSC, ASAH1, TMOD1, TPM2, KIF15, NACA, HSPA12B, LGALS3BP, CYC1, FH, OBSCN, POLR2M, ACADSB, MYL7, HBB, MRPL28, PHB1,
SERPINA1, NNT, GLIPR2, NCEH1, BCAM, PRXL2A, TMOD2, PRKAA2, F2, PCMT1, BASP1, TFAM, SH3BGRL, MRPL17, TTN, SPCS2, HINT2, GM2A, LMOD2, CHCHD3, TXLNB, COX7A2L, ITGB1, FBLN1, COL1A1,
GPHN, L2HGDH, PCDH1, PRDX1, ENO1, ADSS1, ALDOC, UQCC1, SUCLG2, DDX17, ATP5PO, CKMT2, ATP5F1B, PSMD9, CFD, VPS37A, DHRS4L1, ATP2A2, PFDN5, HSPB6, APOH, KANK3, CRIP2, INPP4B, TUBB2B,
MACROH2A2, ENPP4, SLC2A4, VAPB, CKB, ENO3, PTGDS, MYBPC3, BGN, AIFM1, AHSG, HNRNPAB, MTX2, NFU1, ARL8B, MRPS15, RAB24, PAM, DECR1, CDH13, LARP1, NAPG, GCSH, KPNA3, NID1,
ALDOA, MECP2, ATP5ME, MYLK, FYCO1, PGM5, TWF2, PDE2A, DNAJA1, NFIB, SUN1, TPM1, TRAK1, CYP1A1, TMED5, FKBP3, ATAD1, CSRP3, MDH2, PLXND1, HSPD1, DLST, SUCLA2, PCCB, AEBP1,
NDUFV3, CTNND1, FLNA, MYL2, BST1, MYOZ2, CRADD, PGRMC2, SCAMP3, OMD, ALPK3, FAM114A2, PARVB, TAPBP, OGN, NDRG2, SF3A1, PCYOX1L, NCAM1, SLC27A6, NDUFS6, LAMA5, COL28A1, HDDC2, SH3BGRL3,
SLC12A4, OCIAD1, GAPDH, HNRNPU, ATP5PB, ACSF2, DR1, PHKB, SLC25A12, AK1, MYADM, COX7B, SUCLG1, EMILIN3, MRPS16, HMOX2, APOOL, PRKACB, PSMD7, THNSL1, HSPA9, PPIC, HABP2, UQCRB, SRL,
UQCRC2, MYOT, ACTR1B, PRDX3, CCNY, LAMA2, NDUFA3, LAMB1, MRPS9, PLCL1, SOD2, CLYBL, PPBP, IMMT, PERM1, TXNDC12, MYH11, COX11, AGT, HSD17B4, SPTB, FKBP4, TMX4, DDI2, TIMM8A,
LAMB2, IGLL5, MPRIP, DAG1, CPA3, MTIF3, BTF3, TTR, PLEKHA5, ALCAM, ME2, ATP1B1, PDGFRB, SYT1, SLC25A4, ACOX3, NDUFA5, TAGLN, ATP5F1A, KGD4, NHERF2, UQCRQ, COQ3, DAP3, CROCC,
ACADS, FAM162A, SRSF11, DLAT, DGLUCY, HECTD4, PRDX5, SDHB, NID2, STAT4, PDHX, MYOM3, MYL4, ANP32CP, TRIM55, ADK, OVCA2, IDH2, ACO2, CSE1L, MRPS25, BTD, COX6C, VBP1, DHRS4L2,
ARL6IP5, SLFN5, PRKN, SGCG, DBN1, TSTD1, VMP1, CKM, ATP1A1, KDSR, ITGA6, HSPA5, SPEG, RPLP2, ECI2, ANK3, MYH6, NAXD, HSDL2, ACAT1, RAB4A, DPT, SMYD1, MECR, TF,
ATP1A3, CD55, SNRPA, LSM3, PACS2, SLC25A3, MAOA, CLGN, EIF4H, LMOD1, RCC1, AOC3, ITGA7, ABLIM3, PYGM, UBE2D1, MT-ND5, HRG, UQCRC1, CS
